# intermediate pretectal nucleus

Organism: Mus musculus
Source: Enrichr library Allen Brain Atlas
Set type: genes expressed above or below the brain average in a brain structure
Resource: http://www.brain-map.org/

Up-regulated or higher (301):
Abcc4, Acmsd, Acrv1, Acss1, Adamts15, Adcy10, Adh4, Agxt2, Aknad1, Aldh5a1, Alx4, Anxa10, Apold1, Arid1b, Asl, Atxn1, Bbs10, Bcl10, Bpifa3, Brd1, Btn2a2, C11ORF88, C11ORF91, C14ORF39, C15ORF27,
C19ORF18, C1ORF198, C1qb, C2ORF61, C2ORF81, C4ORF33, C4ORF47, C9ORF40, C9ORF9, Cachd1, Cpb1, CCDC169-SOHLH2, Ccdc86, Ccdc97, Cd83, Cdc25c, Cdc7, Cdh24, Cdk18, Ceacam20, Cebpg, Cfh, Chaf1b, Chm, Chrna3,
Clcf1, Clec1a, Clec4a2, Col15a1, Col16a1, Cpt1a, Crebzf, Csrp2, Ctnnb1, Ctns, Cxcl2, Cxcl5, CXORF66, Cyb561d2, Cygb, Cyp1a1, Dab2, Dand5, Dbx1, Ddx41, Diaph3, Dip2c, Dlgap5, Dnaaf19, Dnajc5g,
Dpp4, Drd3, Drd5, Dsg4, Dtl, Ebp, Efhc1, Epha8, Esrrb, F2r, F2rl2, Fbxo3, Fcrl1, Ffar3, Fgf21, Fgfbp3, Fhad1, Fxyd3, Fzd6, Galnt14, Gc, Gdf5, Ghrh, Ghrl, Gjd3,
Gk, Gk2, Glp1r, Gnat2, Gp1bb, Gpbp1, Gpc4, Gpr132, Gpr55, Gprc5a, Grin2d, Gstcd, Hexim2, Hp, Hpf1, Htr4, Icam1, Id1, Ift122, Il13ra2, Ing5, Inmt, Itga4, Jag1, Kbtbd3,
Kcnh8, Klhl8, Klrb1, Krt5, Krt81, Krtdap, Lin28b, Lmtk3, Lpxn, Lrr1, Lrrc46, Lsg1, Lyg2, Lyst, Mab21l1, Mageb5, Map4k4, Marchf1, Mbd3, Mdh1b, Mpzl3, Msl3, Mthfd1, Mtnr1b, Mtus2,
Myo1h, Mzt1, Naglu, Nat8, Nbas, Nfkb2, Nlrc5, Nos2, Nova1, Npr2, Npy, Nr0b2, Nr2e3, Nrip2, Nrn1l, Nt5e, Ntng1, Nup98, Nxt2, Oplah, Or10a2, Or10q1, OR13C8, Id3, Or2b11,
Or51e1, Or56a4, Or6n1, Or9a2, Osr2, Ovch2, Papln, Pate2, Pax3, Pcdh7, Pcdh9, Pcgf5, Pcsk4, Pdcd1lg2, Pde6b, Pde6c, Pef1, Pigh, Pigl, Pitx2, Pkib, Plau, Plb1, Plcb2, Plcl1,
Plek, Plekhb1, Plin1, Ppie, Ppm1n, Ppp1r11, Prss41, Prss45, Psd4, Pygl, Rab33a, Rassf1, Rbpms2, REG1B, Renbp, Rfwd3, Rfx6, Rhbg, Ring1, Ripk4, Rln1, Rnase13, Rpl27, Rxfp2, Scgn,
Sclt1, Scrt2, Sema6a, Serpinb12, Serpini2, Shcbp1, Sipa1l2, Sla2, Slc13a2, Slc15a4, Slc24a1, Slc25a15, Slc25a34, Slc25a42, Slc25a43, Slc26a1, Slc26a5, Slc39a11, Slc39a8, Slc5a12, Slc67a1, Slc6a12, Slc6a18, Slc7a11, Slu7,
Spef2, Spo11, Spopl, Srek1, Ssbp1, Sstr1, St18, St3gal6, St8sia6, Stk32b, Syce3, Tbc1d21, Tbc1d25, Tbx22, Tceanc, Tcf7l2, Tex11, Tfap2b, Thap11, Tlcd2, Tlr9, Tmem167, Tmem209, Tmprss3, Tnfrsf14,
Tnfsf8, Trim55, Tst, Ttc16, Ttc4, Uap1l1, Ubqln2, Ubqlnl, Ugdh, Ush2a, Vhl, Vipr2, Wdr26, Wdr64, Wwtr1, Ywhag, Zfp37, Zfp467, Zfp628, Zfp689, Zkscan17, ZNF205, ZNF226, ZNF23, ZNF606,
ZNF799

Down-regulated or lower (300):
Abhd2, Acads, Acadsb, Acadvl, Ccr9, Adamdec1, Adh7, Adm, Agrp, Ahsg, Aimp2, Aldh1l2, Amz1, Ankmy2, Ap4b1, Aplf, APOBEC3B, Apoc2, Arf6, Arfip1, Asb2, Atp12a, Atp6v0a4, Atp6v1b1, Atp6v1g3,
B3gnt8, Barx1, Bcorl1, Bmp6, Bnipl, Brpf3, Btn1a1, C10ORF11, C11ORF53, C11ORF85, C16ORF92, C17ORF58, C4ORF22, C5ORF22, C9ORF131, C9ORF16, Ccdc146, Ccdc39, Ccdc70, Ccdc8, Cckar, Ccl2, Ccn5, Cd302, Cd320,
Cd8b1, Cdc34, Cdcp2, Cdx2, Cenph, Cep290, Cep350, Cep70, Cfap68, Chd1, Chsy1, Cib3, Cldn16, Cldn6, Clic5, Clptm1l, Cntd1, Col24a1, Col9a1, Coq8b, Cpxcr1, Crabp2, Creb3l3, Crem, Crh,
Cry2, Crybb1, Cxcl16, Dach2, Dcaf10, Dcbld1, Deaf1, Det1, Dhcr7, Dhrs11, Dhrs7, Dhx34, Diablo, Crp, Dmrt2, Dmrtb1, Dscam, Dtymk, Duoxa1, Eaf2, Eif6, Erlin2, Etfdh, Evx2, Exosc6,
F2, F7, F9, Fam178b, Fbln5, Fbp2, Fbrsl1, Fbxo8, Fgd2, Fgd3, Fgf6, Fgl2, Furin, Fuz, Gabra6, Galk1, Ggt6, Glce, Gna15, Gnmt, Golt1a, Gpam, Gpatch3, Gpn2, Gsdma,
Gtf2h2, Guca1b, Hexd, Htra1, Hyal3, Igf2bp3, Il18bp, Il2rb, Il7, Inhbc, Inpp1, Isx, Itgb1bp2, Jaml, Jmjd4, Kcne2, Kcnk13, Kcnv1, Kmo, Kmt5c, Krtcap2, L3mbtl3, Lck, Lcmt1, Ldoc1,
Leo1, Lime1, Lmbrd1, Lpar3, Lrch4, Lrrc26, Lrriq1, Lsm2, MAGEA11, Maml3, Manbal, Map3k13, Gckr, Mapkap1, Marveld3, Mcrs1, Mdfic, Med22, Mei1, Mep1a, Mepe, Mical2, Mpeg1, Mpped2, Mrgpre,
Mrpl12, Mrps12, MS4A6A, Msln, Muc13, Mylpf, Myo1c, Nab2, Ncapg, Negr1, Nfil3, Nfu1, Niban1, Nipsnap3a, Nlrp10, Nlrp3, Nphp4, Nsmce1, Nuak1, Nucb2, OR11L1, Or13g1, Otol1, P4ha2, Padi1,
Pan3, Parp14, Parp3, Pcdha6, Pcmtd1, Phpt1, Pigm, Pign, Pip4p2, Pipox, Plbd1, Pou1f1, Prdx4, Prkci, Procr, Proz, Ptgr2, Rab2b, Rab7b, Rala, Rc3h1, Rexo2, Rfc3, Rgs1, Rgs11,
Rnf115, Rnf222, Rnpepl1, Rpusd1, Rrp36, S100a5, Sbsn, Sdcbp2, Sdf2l1, Sla, Sh3bp5l, Shd, Shisal2b, Sirt3, Slc28a2, Slc38a7, Slc44a5, Slc45a2, Slc68a1, Slco5a1, Sost, Spata16, Spry1, St6galnac6, Stn1,
Ston2, Synrg, Tal2, Tbc1d2, Tbx15, Tbxas1, Tgfbrap1, Thop1, Timd4, Tipin, Tle1, Tle6, Tm4sf4, Tm6sf1, Tmem117, Tmprss12, Tmub1, Tnfrsf8, Tnn, Tor1b, Lcp1, Trappc1, Treml1, Trh, Trim27,
Tspan31, Tut7, Txk, Txn1, Ube2f, UGT2B10, Unc5cl, Upp2, Urb2, Vil1, Vill, Wnt4, Xkr5, Xpa, Yeats2, Zc3hc1, Zfat, Zfp148, Zfp691, Zfp750, Zfp770, Zic4, Zmat5, ZNF184, Zranb3
